# PMC6599314-12935 2019 884 MOESM1 ESM.xlsx-Sheet1-TNBC NTNBC-UP

Organism: Homo sapiens
Source: Enrichr library Rummagene signatures
Set type: gene sets mined from supplementary tables of open-access papers
Resource: https://rummagene.com/

Labelled up (932):
ST8SIA2, UGT1A9, FANCD2OS, KCNB1, HAS3, SEC14L4, INAVA, ZP2, MAGEA10, CENPN, SERPINB11, LAMP3, DRAXIN, GPC2, APOBEC3H, MELK, SSX4B, PTCH1, CHRDL2, CDH19, OR7A17, RAPSN, PRH2, VAX2, CYYR1,
KCNJ2, SH2D2A, DPP6, AUNIP, CALCA, KRT75, PRH1, ZNF506, ASPM, ANXA3, MGAM2, TDRD12, TLX1, RLBP1, PGA4, PROKR2, RUMY3, NPBWR1, OTX1, FOXD3, DDN, IZUMO2, TRPM8, CFHR1, TMEM100,
LHX2, UBD, SSX7, TRIM67, HEPHL1, CBX2, NKX2-3, PRKCQ, NCAPG, ERN2, DEPDC1B, IFNG, FOXE3, AQP4, TAFA4, GGH, SV2C, IL21, TPPP2, LAMC2, DAZ3, APBA1, GALR2, HTR2A, CNTNAP3B,
KCNMB2, DPF3, ZNF486, FTHL17, SPIB, DMRTA2, COL6A5, TRIM10, DMD, KCNV1, TBC1D21, NPY4R, AIM2, KIF1A, PPP1R1A, LOXL4, TSGA10IP, TEX55, ACSM3, PF4V1, RPTN, GLT1D1, CCL7, GLP2R, MAEL,
IGF2BP3, TRIM51, CDC20, IL34, CDX2, SPIC, CIB4, ANTXRL, CFHR2, KCNG1, SFRP1, PGA5, MRGPRX2, ZFP42, NSG1, TTC24, PRB3, TRIM49D2, SOHLH1, MAML2, KRT79, CDCA3, GPAT3, MTFR2, SOX14,
SCRT2, RUMY1, TRIM43B, FOXD1, APOBEC3D, IDO1, STIL, TF, CR1, ATP13A5, KCNS1, SCGB3A2, CDC45, POU4F1, BPIFB3, SIRPA, ZC3H12C, KIT, KIR2DL5B, GABRA4, KIR2DS1, SLCO1B3, CCL25, SH3GL2, COLGALT2,
LCT, PTGS2, TRIM64B, MSANTD3-TMEFF1, CT45A1, SPRR2D, ACE2, LGSN, ATP4B, PNLIPRP1, ZAR1L, DAZ1, SGO1, ABRACL, KIR2DP1, TNFSF13B, VAX1, CEL, NCAM1, SACK1D, TMEM213, FBN2, LHX3, PNPLA5, NCCRP1,
HOXD12, ZNF722, CLDN6, ACADL, SSX3, S100A8, GPSM2, ITLN2, PRR27, NMT2, NOTUM, HMGA1, ELOVL3, PGLYRP3, SMR3B, SOX1, CENPI, KCNJ4, SERPINB10, MAGEB1, CXCL3, TESC, HOXD13, MCEMP1, RGR,
AVPR1B, SV2B, MAST1, MAP7D2, SLURP1, PIWIL4, ATCAY, CHEK1, GABRA3, E2F2, SP8, DPPA2, OR2I1, TRIM49D1, MMP1, NLRP7, ACOD1, TRIM64C, SMIM10L2B, MAGEA2B, STRA8, NPY4R2, FABP6, SSX2, FOXA2,
TBR1, HTR2C, PCDH8, GFI1B, GABRA5, KIR3DL2, TPX2, GTSF1, DCT, CEP55, SIX3, RAET1L, CENPE, PHKG1, IL31RA, GTSE1, SSX2B, EMILIN3, DMRT3, KCNJ6, FRMPD4, VLDLR, ENPP6, PRSS33, ODAPH,
KRT14, OR7A10, ANGPT1, LYZL2, CA9, GAPDHS, CRYAB, C1QL4, IL36RN, PCBP3, MLC1, S100A9, CMTM5, SAA4, EPHB1, RYR3, CT45A8, APBA2, LAD1, GALNT14, KIF18B, PSORS1C2, ORC6, AQP12A, PLA2G2F,
CYP2W1, CYP39A1, FTH1P19, GNAT1, MRAS, COL9A1, COL22A1, PRSS41, PRB2, NOS1, ECEL1, CCDC82, RPRML, CCL20, ASB12, SLC15A1, NWD2, SPRR2E, DEFB4A, CT45A5, PRB1, GNG4, SLC2A3, DNMT3B, UNC80,
PGC, VXN, KRT33A, NKX6-3, OTOS, HPDL, TMEFF1, DEPDC7, CACNG2, TTK, CHST3, SLC6A11, HCRTR2, CASP14, KIR2DS5, PGLYRP4, SERPINB2, FAM3D, MSLN, ZNF735, DMBT1, SEPTIN3, ADGRG3, CDC7, MAP7D3,
ICOS, ISL2, MOGAT1, KIR3DL3, SLC35F2, PROX1, SPRR2A, SPRR2F, SH3TC2, LRP8, CT45A2, PNMA5, TUBB3, SLC6A15, LBP, EXO1, GBX2, TAP1, TMSB15A, SLC2A14, CHRNA5, SHISA8, PDCL2, MAGEB2, ANKRD35,
FAM181A, REG1B, KRT4, PTN, EDN3, PMP2, TMEM158, APOBEC3G, CENPW, MAGEA4, SOSTDC1, MUC15, NPTX2, RP1L1, KRT6B, CDCA7, PLCZ1, TRIML2, TRIM64, MGAT3, GPM6B, RUMY4, GPRC5B, ID4, KCNJ12,
CT45A7, GRIN2B, SRD5A2, DRGX, NDC80, ZIC4, RGS6, LAG3, PRRG3, CAPZA3, PCSK9, ZIC5, AURKB, ARL14, GJB3, NLRP2, DMRT1, HORMAD1, PTCHD1, ART3, PAK3, STOX2, IL12RB2, DNAH11, CXCL10,
CADM3, OR7C1, TEX15, LCN2, DLL3, RELN, TRIM29, DGAT2, KIR2DL3, SNX22, PTPRZ1, COL9A3, MAGEA9, KRT78, TCHHL1, GRHL3, TSHR, CCNB2, OLIG1, HS3ST4, NIPAL4, OR7C2, SSX8P, IGFBPL1, FEZF1,
RAX, PRSS51, TRIM49, RAET1E, EN1, PCSK1N, DAND5, CCNE1, PRB4, DKK4, IRX1, OR1F2P, KCNJ10, LYPD1, ESX1, CAMKV, SYNPR, ALPP, PAX1, NFIB, NKX2-5, CR2, PF4, FOXI3, INSL6,
HASPIN, CX3CL1, CDCA8, TRIM15, GABBR2, EQTN, IGSF23, KLHDC7B, MAGEA2, MOXD1, MCM10, SERPINB3, KCNA2, SPINK6, PSAPL1, RRAGD, UCMA, SLC2A6, MYBL1, DEUP1, ARL9, GPR158, MYBPC2, TRPM6, SSX4,
KIF15, RDH12, KIF2C, MAGEA3, FOXG1, UGT1A10, KIR3DL1, RUMY2, NPSR1, RPE65, LEMD1, PDX1, XIRP1, TUBB4A, SOX11, ACAN, ITLN1, SPX, POU3F4, RNASE10, DKK1, GPR84, IL1R2, TRIP13, SMIM10L2A,
NRN1, FOXM1, CPA4, EZH2, CT45A3, IL17B, HTR6, TERT, PTGFR, KIR2DS2, CNIH2, KIR2DL4, RPL10L, KRT16, TACR1, STX19, LGR6, PTX3, RIMS3, CCL2, LRRC74A, ADGRL3, ALPG, IL36G, FZD7,
POPDC3, POU2AF2, MAGEB4, ODAM, ORM2, GPR19, BMP2, SSX6P, SCHIP1, MMP12, PDE1C, SLC6A2, HOXB9, ZNF679, APOBEC3B, EGFR, DPP10, GINS4, SLC30A3, HOXA11, SBSN, SLCO1B7, ACP7, PCOLCE2, SEMG2,
CENPA, EPHX3, BARHL2, CT45A6, PADI1, LYZ, STMN1, ACSL6, FAM131C, COX7B2, ISX, ADRA2B, CLEC7A, SLC2A12, DLGAP5, CENPF, ALKAL2, RBPJL, MAGEA9B, OTOP1, CCDC150, SLC12A1, GHRHR, SLC18A3, NCAN,
SMTNL2, DPYSL5, SALL3, PRKCA, ANLN, MID1, TMEM72, KIRREL2, KCNH8, CCNA2, TMEM35A, TAFA3, NRG2, AMER2, DAZ4, TRIM50, ULBP2, ONECUT2, SELE, SPEG, EN2, KCNIP1, FSD1, GCNT3, H2BC11,
CA3, CBS, ANKRD33B, CCL5, POU3F3, DIAPH3, CHAC1, CTPS1, CT45A9, DAZ2, SLC6A17, PCP4, NKX1-2, TRIM51G, KIR2DL2, RTL1, KIR2DL1, SERPINB7, SCUBE3, CPA2, IQGAP3, MYBL2, UTS2, CCDC166, CABP7,
ADAD2, ST18, CXCL2, UGT1A7, CYP2F1, FADS6, GLB1L3, GZMB, ALK, FSD2, PRKAG3, ELAVL3, CT45A10, RTP3, KCNJ18, MAGEB6B, MT2A, TLX3, KIR2DL5A, COL11A2, CNTNAP3, MAGEA1, CNPY1, ORC1, ACTA1,
PRDM14, KRT81, SLC7A14, NKAIN2, BATF2, ZIC1, NOL4, TUNAR, GALR1, DCAF8L2, HORMAD2, CHRND, RAET1G, OR1F1, LAMB3, KRT6A, FANCA, DEFB4B, JPH2, FRMD3, MET, BMP6, PLAAT1, OTX2, SNCAIP,
TICRR, RTP1, DAZL, RGMA, HAPLN1, BOC, TYMS, MT1X, CRABP1, NXPH4, NPR3, KIR2DS3, RCOR2, AWAT1, NFE2L3, ANGPTL7, SLITRK2, AMTN, SKA1, CDKN2A, ULBP3, IL17C, HBQ1, EPGN, BARX1,
COL26A1, DEPDC1, BUB1, KIR2DS4, STAC2, KIR3DS1, ANGPTL4, RHBDL2, KRT86, PADI3, APOBEC3F, TINAGL1, MAGEA12, GSDMC, DLX6, CDCA2, UGT1A8, HAO1, PRDM13, RPRM, UNC93A, TMOD1, TMEM132E, SLCO1A2, OPRK1,
TRIM77, MAGEA6, BECN2, FAM107A, S100A2, RNF150, BCL2A1, ALX4, PGBD5, KRT77, SLC7A5, HTR3A, SH2D5, CD207, SPRR2G, NUF2, ATP2B3, CR1L, ERFE, REG1A, FEZF2, GJB6, RGS2, PPP1R17, ELAVL2,
CXCL11, RYR1, ULBP1, NDRG2, CHST9, RGS7BP, ADAMTS3, SSX5, SYNM, PLAGL1, SLCO1B1, CACNA1B, SCN5A, SERPINB4, RAD51AP1, CHST6, TMEM171, LIN28B, TMEM71, NPHS1, SSX1, F5, ALDH1A3, MAGEB6, PLK1,
KCTD14, SMIM45, MLIP, VRTN, KCNK9, S100B, COL4A3, TRIM2, CDC25A, SLC1A6, LCTL, RSPO4, SMYD1, CPNE8, MYO1H, ASNS, RASGRF1, ANKRD1, CCDC198, CYP2F2P, GAL, MAGEA11, QPCT, ACRV1, FAM163B,
KRT74, PRSS27, IVL, RAD54L, MKI67, MRGPRX3, ACTG2, OSTN, DUSP9, PPARGC1A, MAGEA8, GZMH, SPRR4, NMU, SMIM10, SMPX, KIF14, MOG, HIF3A, PGA3, HJURP, PIMREG, ADAMDEC1, E2F3, DLX5,
SLC26A9, MKRN3, CXCL1, EDAR, SCRG1, OXGR1, TRIM49C, SEMG1, KLRG2, PROK2, CALB2, ELOA, TFF2, CLSPN, IRX6, MOB3B, SPRR1B, CNKSR2, SLC35F3, CWH43, KRT17, KCNK5, MYT1L, OSR1, PAX3,
ORM1, YBX3, MDGA2, ALX3, KLF14, BRINP1, FABP7, CNGA1, NCAPH, PLD5, SHISAL1, LPO, KIFC1, PDIA2, CNTNAP3C, INTS6L, UGT1A6, PHYHIPL, TRIM43, FIGN, GABRE, CHST5, ALPI, CD209, ELF5,
PPARA, CAVIN4, MARCO, LHX5, CCKBR, ALKAL1, MEX3A, SPHKAP, FMO2, TNIP3, FTCD, PNPLA1, ANXA1, FCAMR, LRRC34, KIF18A, PLA2G4A, FGF21, KIR3DP1, KIF20A, CDH12, TRIM49B, CLEC6A, OGDHL, PRM1,
SMR3A, MAJIN, SPAAR, FAM124A, INA, DCAF8L1, B4GALNT1, SSX9P, SPRR2B, METTL21C, NCOA7, BBOX1, COCH, SKA3, BAIAP2L2, ETV3L, PDYN, SMC1B, TNFRSF9, KRT5, RHCG, GRK1, LYZL1, KRT6C, RASD2,
FIGLA, ZNF121, GBP5, PCARE, KBTBD12, ARHGEF4, AQP12B

Study: PMC6599314
